RPMI 2650
Homo sapiens, Harmonizome dataset Klijn et al., Nat. Biotechnol., 2015 Cell Line Gene Expression Profiles

Human nasal septum squamous cell carinoma cell line; established from the pleural effusion of a 52-year-old man with anaplastic squamous cell carcinoma of the nasal septum in 1962. (BRENDA Tissue and Enzyme Source Ontology, BTO_0004205)

Set type: cell line
Association: gene-cell line associations by differential expression of gene across cell lines
Measurement: gene expression by RNA-seq

High expression (1007):
SAP30, SSX2IP, GTF2H4, MAML3, TBX1, VARS2, SPATA1, HHAT, PRKACB, FBXO38, GNG5, CEP78, WDR25, PJA1, SAMD13, ZBTB20, CYB5D1, LOC100132215, EHBP1, C4orf33, MED12L, NPHP1, PDE4B, MIDEAS, SCLT1,
KLHL31, HACE1, LARS2, DLX4, MSI2, THSD4, EFNB1, CHD3, RRS1, XPA, RBM15B, TMEM170B, MAT2B, BCOR, RAD21, ING5, GNAS, NUDT12, HMGB2, CLEC16A, CBX8, MRPS23, ZMYND8, PREP, ZC3H4,
THRA, RAD51B, HNRNPM, ZFYVE26, GAL3ST3, CDKAL1, MOB3B, MACIR, LOC284023, POLR2A, RAD21-AS1, SKIDA1, CDIP1, IFIT1, LIPA, NOTCH1, PLXNA2, RHOBTB2, PRRT2, AQP1, OTX1, IER5L, IGF1R, CASKIN1, FZD2,
LRRC49, MID1IP1, HCFC1R1, DOCK9, DRC3, ZNF219, RPGRIP1L, LRIG3, TMEM240, PPIP5K2, RGS11, RPF1, KIRREL3, TLN2, PITX1, UNC119B, RHOBTB1, SEMA3F, TSNAXIP1, ARID5B, BORA, ZMYND10, SMARCD3, ATOH8, SNED1,
LOC730098, PTCD3, CEND1, RABL2B, INTU, D2HGDH, IFT172, RGS5, NISCH, ADGRG4, ADHFE1, MLLT10, HAP1, DNAL1, ZNF827, AS3MT, GAREM2, ARID1A, REEP2, CRADD, CCNJ, LAG3, RTN4R, CA14, FAM227A,
IRF2BPL, SKA2, APBB2, BORCS7-ASMT, ARG2, LINC00641, BEGAIN, RBM20, IER5, DIS3, XPC, HIVEP1, SOCS2, VWA7, CUEDC2, CSNK1G1, DDR1, AASS, LOC100130987, CPT1C, SSBP4, ZNF710, EMILIN3, CAMTA1, PTBP2,
ABI2, GNG12, MZT1, CCAR2, IP6K2, PBK, EWSR1, MAPK15, PCTP, SEPT5-GP1BB, WBP11, TRIM46, KIF15, PDE4D, SPEF1, NUF2, SMC4, LINC00963, PIDD1, GPSM1, MIR4321, CBX4, SYNGAP1, ST6GALNAC6, SFXN2,
RBKS, GRSF1, MIR3610, PANK1, DBF4B, IFT38, THAP4, MTLN, RABEP1, NEK4, PIANP, NEMP1, AHCYL1, FBXO22, FBXO22-AS1, RNF215, EARS2, SPATA33, SMARCD1, TUBB1, KCTD13, TNFRSF10D, CYCS, SEPTIN5, KIF5A, ENKUR,
NR1D1, ELAVL1, LIG1, HNRNPA0, RAPGEFL1, H2AX, AMH, TOM1L2, MIRLET7BHG, MED24, IGSF9, LOC100130219, DDAH2, TMA7, SNX32, QTRT1, ZBED11, IFT54, SPMIP4, TUT4, MSL1, MSI1, STX16-NPEPL1, RAD54L2, LOC145837,
LOC100507217, SMO, BTBD2, KHSRP, GRIK1, KIAA0753, MDH1B, PARD6G, PTTG1, PLXNB1, GLYR1, NAA38, PSRC1, MIR497HG, PRR34-AS1, GAMT, PRRT1, SHROOM3, DVL2, CASTOR1, ARHGEF3, LINC01963, SMAD5, KCTD17, CBY1,
HDGFL2, STAU2, CELF1, TBCD, LOC100508782, SLC35B3, CDK5RAP3, NINL, GCLC, HNRNPD, NHERF2, DNAI4, RABL6, PABPN1, PRRT3, ZNF618, FSD1L, CROT, SCNN1D, HNRNPA3, SESN1, TRUB1, RUFY3, CAND2, SERBP1,
RTL10, DNAAF4, ZNF436-AS1, ALKBH5, CNOT6, MMP11, NACAD, CUEDC1, C21orf58, CEP68, ZNF738, CBX1, FDXR, BCL2L2-PABPN1, G2E3, MTA2, KIF7, MAMDC4, MACROH2A2, LOC100128077, SMARCC2, B4GALNT4, MEX3A, CBARP, MUM1,
ATG4B, RTF1, GABBR1, THAP3, UBP1, ADGRA3, PFKM, ATP6V1G2-DDX39B, LOC100131655, BEND3, MPIG6B, DDX39B, COQ9, GNB1L, PRMT6, ADGRL1, CFAP73, WNK2, GNB3, VWCE, PIBF1, STK25, HYAL2, CIRBP, MSH2,
SLC35D1, SMPD5, ATPAF2, METTL8, PLCD1, CTXN1, CCHCR1, LUC7L, TCF25, SLC4A3, SF3A1, C2CD2, CSF1, PRRC2B, CFAP210, SANBR, MATR3, SLC7A8, PSIP1, GDAP1, EHMT2, PHPT1, SLC30A9, FZD3, ZNF561-AS1,
GIT1, GAS6-AS1, BRD1, MTA1, GRIP2, TET2, KIF22, IFIT3, TMEM253, SUGP2, DIPK1B, SLC4A8, MIR937, FHIT, H2BC12, NT5DC2, SUGP1, MIR4712, NIPSNAP1, FBXO44, VANGL2, PRRC2A, MDGA1, WLS, FBXO15,
SORBS3, SMARCA4, PASK, C5, PDCD4, COL17A1, PBX2, TNRC6C, ANKFY1, BACC1, RPAP1, ZNF589, HNRNPL, LOC100128416, ZNF445, NAB2, ZNF629, UTP23, ZBTB12, IFT88, SLC25A11, MX1, PHF2, THAP10, DIRAS1,
SBK1, WDR82, ADAM11, FBXL2, LMNB2, SEMA3F-AS1, DNAJC11, DBN1, PIN1, MAMSTR, LCAT, KIAA1614, DPF1, PXMP2, ZNF771, WDR31, ITPRID2, SHANK3, NEURL4, SCRIB, CDPF1, NLGN2, KDM3B, WDR73, CCDC138,
BCO2, RDH10, ILF3, LOC100506136, VCF2, CABIN1, DIS3L, CASC3, EFNB3, RBM5, ZFHX3, SRRM1, FUS, LLGL1, DTX3, TP53TG1, ATN1, ARL3, SRSF9, NYAP1, KHDRBS1, H4C16, GTF3C1, ATP5F1E, C10orf143,
SEMA4F, CHST5, MTFR1L, PPIP5K1, BRD3, KIFC1, RHOT2, PRKAR1B, EPHB3, SETD1B, GDF1, RNPS1, NT5M, RAG2, CENPF, PPIL6, ARMH4, SHISAL2B, ACO2, SPG7, CCP110, VPS37D, EFNA2, SFPQ, SIRT3,
EP300, LYRM9, LOC100507373, HNRNPDL, ZBTB38, CDH24, RANBP3, RBSN, PRR7, STAC2, ZNF425, CFAP43, CCAR1, DGLUCY, E2F3, DLG2, ANKRD13B, MTFMT, MEX3D, DDB1, TLE2, TSPAN7, EHMT1, GBA2, LOC100129534,
ATP5F1A, STX16, H2AC11, NAP1L4, CNKSR3, DCAKD, LRRC73, ZSWIM9, SMARCA5, HNRNPUL1, DHX30, MIR4700, RTKN2, BBS1, LINC01089, CCDC157, MYH10, SUV39H2, HNRNPK, WIZ, C1QL1, WDR27, PPM1J, EP400, PTPA,
MGRN1, PAM16, APAF1, ADGRB2, TLE6, AMOT, TRA2A, C2orf81, SAMD1, ARL10, SMARCA5-AS1, CKAP5, IRAK1BP1, L3MBTL3, BUB1B, DEPDC5, SOCS4, POLR1A, SLC25A29, RAI1, NTHL1, CDK6, FGD1, DRC1, DRD4,
CDAN1, CERS1, ERICH6, DYNLT2B, SLC35E2A, UBFD1, DZIP3, YTHDF3, GABPB1-AS1, BRF1, POLR3H, MAGEF1, ARHGAP29, LZTS2, DNMT3A, RCN2, MEN1, ARPIN, ZNF554, HEXIM2, MAP3K12, RBM10, TEAD2, SNHG17, BBS4,
CTBP1, DHDH, TUBB4A, CDK1, LOC100506476, PRMT7, GPR75, CIRBP-AS1, SMG6, LOC100506538, KLC1, MTMR2, CBX5, LOC100507131, PMPCA, NSD2, H2BC11, TNPO2, LOC554249, PRDX2, NFE2, APBB1, BUB1, SLC25A13, ZFP90,
HCG18, MDC1, FN3K, PARD6G-AS1, MKI67, SAC3D1, CCDC71, ZNF714, ACTA2, TMEM237, CIC, PDZD4, RND2, UBE2N, SPINDOC, ASAP3, BRICD5, NR2C2, RABL2A, BAP1, PAPSS1, OTUD3, SLC2A4, STAB1, MAML2,
PRR15L, KLHL11, PALM, CCDC40, NPEPL1, PLXNC1, BPHL, CRELD2, DENND6B, ZNF718, HDAC2, TTC12, ABHD16A, BRD4, DHRS13, KANSL3, MORN4, NUDT21, API5, TADA3, PRR34, BBIP1, PLEKHJ1, NFATC2IP, STK11,
KCNQ4, TSPYL2, NEIL1, SLC6A16, ZNF48, BAX, ZMYM3, SAFB, DYNLL2, DZIP1L, ZNF197, KLHL25, ABCD3, SCAF4, H2BC6, MIER3, LOC100652894, UBE2D1, C12orf60, ZFP36L1, MYO15A, GRHPR, LRRC46, YLPM1, TMEM52,
MAK, TIA1, FBXL5, CBX3, RANBP1, CSNK1G2, RACGAP1, PLCG1, CCDC181, RAB36, HIGD1A, CHRD, RNF4, KBTBD6, LOC646471, CPS1, DPCD, MTCL2, KRABD3, CERK, H1-10-AS1, ZNF428, FAM169A, GPC2, LOC100506276,
KNDC1, MYL6B, ZMYM4, U2AF2, RASL10B, BAZ1B, SEC31B, PRKCE, RSPH4A, CSRNP2, IFT140, SEC61A2, EYS, DNAJB5, TP53I11, PLA2G12A, SAP130, CPSF6, NFRKB, SRRM2, GPATCH8, USP46, FGF7P3, WDR6, LOC100289092,
MGAT3, PER2, RNF44, LOC100507437, DNAJC18, AGER, CNOT12, CDC25A, ZBTB39, BRD3OS, ZNF362, MIR4680, CDH23, SLC35E2B, SLC12A4, ZNF770, ZNF853, SEPHS1, LRRC75B, MIDN, ATXN10, XPO5, ATG4D, FUZ, DGCR2,
DIXDC1, MARCKSL1, CCT7, ZNF571-AS1, MED22, SLC25A3, ZNF780B, H2BC17, PIF1, DDX1, BDH1, ACTR8, H3C4, STMN1, MOB1B, LMTK1, AAGAB, LOC100653137, H2AC15, MEGF8, SNRNP70, PEX10, SUFU, GNRHR2, ESPL1,
NCOA5, LOC100506504, S100A4, TMEM151B, PLCXD1, POLR2E, SGTA, RGS12, MCM3, ZNF594, TMEM25, SNN, PTCH2, LRRC47, PTMS, RILPL1, ZNF213, ZNF91, VASH2, DHX33, ZNF500, BRMS1L, ZNF74, KIF3A, PGAP1,
IFIT2, LOC729088, ZNF681, SRCIN1, ATP5F1D, KDM1A, CRAT, PLEKHA4, RNF38, PFAS, LOC100288637, STXBP4, CEP170B, ZNF627, RTL6, LIF, ST6GAL1, MON2, MAEA, ANKRD26, UBXN11, SMARCB1, IPO9, IFIT5, ZNF358,
RBM5-AS1, ARVCF, SRSF7, THOC6, NPM3, BCLAF1, MKLN1, ZFHX2, B9D1, ZNF493, MTMR9LP, BRSK1, MCRIP1, GPR137C, TAB1, COL9A3, TCF7L1, PELP1, LOC100505951, CSNK1E, ST13, DNAJC9-AS1, RRM1, RPP14, CAD,
TMEM107, CACTIN, WDR35, TMEM94, GCDH, ACAD10, KLHL3, ENO3, MAPK8IP1, AMD1, HDDC2, ZCCHC2, BICRAL, CROCC, SRRM5, CBL, ELMOD2, RTN4RL2, ZBTB9, NCBP1, UBAC2-AS1, GNB1, LRRC41, SNORA50C, GTF2I,
TTLL12, GPLD1, CIAPIN1, TOB2, NEURL1B, ETV7, SIN3B, ACOT7, VTN, SEPTIN3, ZNF37BP, GLS2, RANGRF, NUP188, LIN52, ZC3H7B, GSK3A, H1-2, DPY19L2P2, TRIR, ZSCAN2, GNAZ, UBE3B, CRY2, LOC729162,
FBXL19, WDR5, ZNF638, SCAP, KIF9, ZNF778, CD27, PPM1L, ABCD4, TDRD3, H2AC7, FAM86C2P, ZNF446, ZNF10, RRP1B, NDUFAF8, ALDH18A1, ZNF385A, ARF5, WNT2B, SLMO2-ATP5E, UBE2L3, RHBDD3, IQCC, ZNF625-ZNF20,
IPO7, ACIN1, SOX4, AEN, RBM25, C1orf216, IQCN, IQCH, PIP4K2B, PRKACA, PPP6R2, C1orf54, DCHS1, RPL15, TTC38, SF3B3, PARS2, MIS18A, TEX9, MDH1, ZC3HAV1L, LOC646903, ZNF326, RBM6, SNORD118,
GTSE1, CASC2, FAM171A2, MGST3, SMAD7, ZNF837, CMBL, HSPH1, UNC119, DYNC2I2, PPP5C, SOX12, REX1BD, IFT81, CTBP1-AS, BICRA, UBTF, UBQLN2, LOC730101, SART3, SYTL1, DGKE, CASD1, TP53BP1, TNFRSF10B,
ZGLP1, ACOT2, NDUFA7, MCRIP2, LOC93622, VEZF1, DCAF1, HSPA4, FAM120C, APTX, GLIDR, RBMX, LINC01431, CARMIL3, ZFP14, LOC100507053, PRMT1, SRSF1, ALKBH7, WTIP, RAC3, RBFOX2, LOC100506472, KIF20B, EEF2,
NAA16, KIF28P, EXOC7, SLC25A35, GPR162, ALMS1P1

Low expression (584):
REPIN1, SMARCE1, NUDT9, ATP5MC2, C6orf47, DNTTIP1, MIR4761, COMT, C1GALT1, PNPO, TNRC18, NFIL3, NUDT19, MIR4685, SRD5A3, CRPPA, CASP8, MED13L, CD164, ACCS, SLC11A1, CSRNP1, MAPK14, IQGAP1, PPP3CA-DT,
WIPI1, TOB2P1, SLC38A2, CPEB2, ANKEF1, MAGT1, PEDS1, SCAMP2, LRCH1, FOSB, RNF19A, NR1D2, COASY, PPP3CA, SLC1A5, IKBKE, USP40, CHST14, TMEM38B, UFSP1, PDLIM5, LOC440028, BHLHE40, SLC10A7, HEY1,
ATF6, MLX, B4GALT1, MYLIP, ZNF747, CD83, ATP2B1, IRAK1, LOC100506746, CTDSP1, LOC648987, RAB5C, STXBP5, TIPARP, HPS1, CDKL5, LOC153684, MIR4639, GOLPH3, ARRDC2, LBX2, LCLAT1, VPS13C, TMED1, ANXA7,
ATP6V0E1, PHF11, HIVEP2, NOP10, CFLAR-AS1, TTC27, CDIN1, DISP1, RHOG, PGM2, OSTF1, PDHX, GRB2, SMARCA2, IL20RB, RIPOR3, TIPARP-AS1, LOC100506639, SYPL1, DNAJC1, ASPRV1, SNAPC5, PTBP3, PRICKLE3, TMEM109,
PRKAA1, TAOK3, STAT3, ABCC2, AFF1, DGCR6, TLR6, PRRG4, RETREG3, RELB, ATXN1, DUSP10, STK10, ARPC5, MPPE1, LRRC58, SKIL, ERBIN, LMO4, RADX, TPMT, LYPLAL1, APOBEC3B, NAT1, CHP1,
RUNX1, EGLN1, TMEM62, FURIN, DYNLT3, UPP1, CABLES1, FOXO1, LBX2-AS1, SLC16A6, DNAJB13, SLC38A1, ADAM32, MIGA1, USP25, RELA, TCP11L2, JMJD1C, RBAKDN, HECA, KLF10, RABIF, HBP1, CEBPB, NECAP2,
ADSS2, ATL3, WFDC3, P2RX4, TNFAIP3, HOXA5, ATG4A, FUCA2, LOC100288798, MTERF1, BTG1, MAFG, ZSWIM6, SHLD1, CTSC, BATF2, DDX59, LRRC61, FOXC1, CASP10, ARAP2, NFKB2, NOL3, ZNF480, POTEF,
CYP1A1, SLC8B1, CFLAR, GAN, SLC26A4, TSC22D4, IFI30, ZFAT, TJP2, SP140, SNORA14B, NFKBIA, ZIC2, SYNGR2, TCIRG1, SLC48A1, PFKFB3, GSDMD, STXBP5-AS1, PLAUR, ARSG, GINM1, TRIB2, SPATA24, CHAC1,
SERPINB1, LRRFIP1, MOSPD2, COL9A2, CTSS, LITATS1, APOBEC3D, MAP3K5, CDCP2, SAR1B, LDLR, NR4A2, TDRD7, ANKH, LOC100506870, GHDC, TUT7, TXNRD1, ATP2B1-AS1, TMEM209, LY6K, PXMP4, LRRK1, OSR2, TMEM41A,
NAGLU, ERO1A, IER2, GATA3, DIPK2A, TRADD, STING1, RNF103, TMEM9B, SEC16B, SPRY2, RICTOR, RGS20, ARAF, TRIB1, NFX1, NCK1, PNPLA8, CAMK2N1, SLC41A2, TAF4B, BBX, ENO4, HIVEP3, HTATIP2,
MFSD1, ORAI1, SUMF2, REEP5, TMBIM1, STK17B, NKIRAS2, FLJ32255, BAZ1A, FAM174A, HERPUD1, DTX2, SERINC3, ITGB1, LINC01588, MIR3653, LOC100288181, GPNMB, POC1B-GALNT4, SLC22A1, DUSP5, TRIM47, SERP1, MAP2K1, PSEN1,
THSD1, PPP1R11, NR3C2, FNDC3B, ELK3, CUTC, SATB2, SLC30A7, CXXC5, VWA5A, STX4, PTPRH, DHX58, SLC39A8, TARBP1, ALPK1, UMAD1, SMG7-AS1, ISG20, PTPN12, SKAP2, CCNDBP1, PLOD3, DPYD, TBC1D32,
DOCK5, APEX2, DDC, IL15RA, LPGAT1, ATF3, KRABD4, RASSF5, CPQ, IPMK, RAB27A, ERLEC1, ELL2, UTRN, PEAR1, SLC17A5, MMRN2, SNORD125, LAMP2, PLEKHB1, ZFAT-AS1, POLR2J4, MXD1, LAMC1, REL,
SETD7, GAREM1, TAPBP, OSBPL8, MR1, SLC2A9, EFCAB5, ELOVL1, DNAJC15, MAPK6, REEP3, MAP4K2, APOBR, FES, LOC100652758, LDLRAD1, WBP1L, NCOA3, B2M, EIF3IP1, HELB, CITED2, IMPACT, PRNP, SPARCL1,
EDEM3, ID2, GATA2, ZNF394, HDDC3, TMTC2, BHLHE41, CCNB3, TNFSF13B, CC2D1B, ELF4, EML2-AS1, LPCAT3, SBDS, RAB12, MYO7A, TMEM106A, BCL3, HOXA3, CHST11, TEN1, WDR44, NMI, TMEM184A, RAB38,
NCF2, WASF2, CD55, CAMK2D, SELPLG, PRR13, LOC100129781, TMOD3, SLC12A8, HERC3, HPCAL1, PLEKHA2, VASP, NBR1, AIG1, JMJD1C-AS1, MYO10, UBE2D4, GALNT4, MKNK1, MATN1, LIPT1, MGST1, FOXD2-AS1, MTIF2,
PNPLA2, LRRC8D, BACH2, RAPGEF3, GNPNAT1, MAN2A1, TXNDC11, ANXA2R, ZNF774, TMT1B, SNX25, JUN, SPTLC1, ACOT9, OS9, NKAP, VGF, THEM4, SPPL2A, MISO1, MBNL1, FTL, CHN2, FCF1, TMEM267,
ZFAND6, BLCAP, AHR, PHEX, TMC7, KLF3, TEX19, NOMO2, IFI35, PSTK, ENOX2, EGF, ADGRE5, ARPC3, FBXL20, LOC100507507, MLKL, PIP4K2C, MCL1, ULBP2, TUBA4A, MFSD6, MAFK, GRN, ABCA15P,
NPC1L1, NIPAL2, KAZALD1, ADIPOR1, GRAMD2B, PRH1, ADGRG1, LMBRD1, LRRC57, POGLUT1, TRIB3, APLF, ZNF622, TCN2, CLOCK, RAB5A, DYRK2, TNFRSF14, ZNF217, CD22, POT1, ADM, LANCL2, KCNC4, APOL6,
IRF2BP2, RNF113A, ESYT2, IRAK4, COQ10B, TMEM144, LINC00910, ATP2B4, ST7-AS1, LINC00957, PSAP, SLC31A2, ABCA5, SAMD4A, CCDC47, CAPNS1, SLC10A3, MRPL42P5, PIGB, GOLPH3L, DLX2, PXN-AS1, CIB1, LINC01140, GULP1,
LONRF1, TLE1, ELF1, PDGFA, TXNIP, LOC100506499, C5orf15, LRRIQ3, FOXN3-AS1, SEMA3C, TIMMDC1, LOC100130746, MAP3K2, RPS6KA3, UBE2A, CASP4, FAM3C, NBN, OAS1, IRF2, STAMBPL1, ZBTB11, KIF21A, HOXA-AS3, AAR2,
GBP2, BCL6, TEC, APOBEC3C, STK26, DNAJC7, PUS10, MTM1, ADAM10, RAB17, TRIM56, NKRF, STAP2, ANKAR, SLC2A3, IL23A, RNF207, NUDT4, RIOK3, DENND3, EML2, PLEKHA8P1, KRT10-AS1, IRF7, OXR1,
VPS37C, BCAN, INPP5K, SPRYD3, CREB5, TRAM1, ATP6AP2, TIPRL, MTMR14, SNUPN, YPEL5, ARPC1B, HUS1, CRIPT, OPN3, KCNH4, ST7, EFCAB14-AS1, TRIM44, LINC00921, NUDT4B, AURKAP1, NOTCH2NLA, OPA3, MRPS10,
APP, IFI27L2, JUNB, NCEH1, AMPD3, RRAS, SLC15A4, COTL1, KLF3-AS1
